Transcription factor: ZXDC (ZXD family zinc finger C)
Species: Homo sapiens
Database: ChEA3 tissue library, osteoblast
Content: genes co-expressed with the factor in samples of this tissue

Co-expressed genes (300):
PLEC, SP1, AGO4, ANKMY1, RAPGEF2, CEP164, RBM33, NR2C2, HPS4, FAM193A, ZNF335, POMT1, UBR4, CDK13, DZIP1L, RAB11FIP1P1, ZXDB, PLXNA1, ATXN7, NPIPB4, NBPF12, GLG1, UVSSA, ZNF841, BTAF1,
ZC3H11A, DNAH1, ZNF236, EP300, BRD10, ESR1, FYRD1, ARHGAP32, KRIT1, PKD1P6, MRPS31P5, RUFY3, ECPAS, WASH5P, KIRREL1, ZBTB40, UBN2, USP40, ESYT2, SETD5, KMT2E, IFT172, FKBP15, IQSEC1, LINC01347,
MLH3, BICRAL, ZNF780B, SH3GL1P1, SFSWAP, SECISBP2, ABCB6, ZNF558, TARBP1, WDFY3, DIP2A, USP35, GON4L, DMTF1, ARHGEF10L, DIDO1, PTTG1IP, ANO8, ZNF224, KLC1, OSMR, BMS1P4, NOTCH2, PAN3, SMG1,
MSANTD2, STAG3, INO80D, CCDC191, NSD3, TEP1, ZNF135, MKLN1, PDCD6IP, UBE4A, SKI, FNBP4, NKTR, OPLAH, RALGAPA1, FHIP1B, DOCK5, KIAA0753, CACNB1, TTC14, HLCS, LMTK2, SLC13A4, OGT, RGL4,
MINDY4, PITPNM2, SIK3, FOXJ3, REV1, LRRC37A16P, ZCCHC14, KMT2C, MON2, PFN1P2, CREBZF, KDM4C, RNMT, TNKS, SOWAHC, ZKSCAN8, FKBP9, SH3YL1, SPG11, PIEZO1, ERV3-1, ZZEF1, UNC5B, ZNF44, NHLRC3,
POGZ, ZFYVE9, BRAF, HECTD1, SREBF1, TMPRSS9, TSC1, RNPC3, WSB1, MARF1, ZBTB1, ZNF441, PKD1, CC2D1B, ITGB5, SZT2, NBPF11, ZNF12, ALOX12, INTS3, CMTR2, POLI, ZNF75D, SFXN3, EFCAB13,
SLC25A36, GOLGA1, MZF1, WDR27, PCF11, NPIPA1, SPIN1, ALPK2, RALGAPA2, TAF1, PCNX4, ARHGEF11, KMT2A, NTNG2, SLC2A3, SPIRE1, TP53BP1, ZNF514, FBXO42, ZNF518A, ZBTB14, RBM5, ZNF160, ZSCAN29, CDC42BPB,
VDAC1P8, POLM, TRAPPC10, CCNT2, GPBP1L1, MYO9A, MAP3K2, MTMR3, PMS2P3, RBM39, TMEM131, ZNF783, INO80, DNAJC27, CPLANE1, DOCK9, ZNF577, SCAF8, SETX, ZNF354C, ZNF655, SEC61A2, GS1-124K5.2, QRICH2, NPIPB5,
N4BP2L2, BMS1P2, SLC26A1, SYNE1, TENT5A, ARHGEF10, VPS13D, PLEKHF1, MIA3, GPCPD1, ASAP2, LRP2BP, FGF14, RABGEF1, MARK3, PIKFYVE, PIGG, ABCA2, BCLAF3, KIF27, DENND4C, LMF1, ZNF736, PPP4R1L, KDM2A,
WDR35, TPCN2, DUSP18, PRSS53, RIPK1, ZNF701, CASD1, KCTD18, SLC16A4, JMJD1C, KATNIP, CFAP44, ACOX2, ZNF318, ZNF117, LONP2, SMAD4, HEATR5B, SNRK, GOLGA3, TMEM260, ARHGAP35, ZNF18, ZFP62, ZNF337,
AGAP5, RP11-295P9.13, DOCK6, MED23, ZNF418, LONRF1, CLDN18, DDX17, MPDZ, SNX19, TTN, NCOA2, ZNF621, UHRF2, ANKRD10, PARGP1, ZNF292, TSSK4, SF3B1, SPIN3, USP34, PRDM4, PCNT, AL356053.1, PACS2,
DDHD1, ARRDC3, MED13, RP11-632K20.7, CLIP1, PSEN1, ARID2, ZNF800, HHIPL1, ANKZF1, HMBOX1, RP4-800G7.2, ZNF33A, PAXBP1, KIAA1614, ADAM17, ANKIB1, XPOT, HECTD4, SOCS6, WDR11, LHX4, ZNF615, ZBTB37, ZNF700
